microRNA set: regulation of myoblast proliferation (GO:2000291)
Species: Mus musculus
Database: miEAA, GO Annotations indirect mature

microRNAs (27):
- mmu-miR-590-3p
- mmu-miR-466e-5p
- mmu-miR-7b-5p
- mmu-miR-339-5p
- mmu-miR-297b-5p
- mmu-miR-290a-5p
- mmu-miR-338-5p
- mmu-miR-3082-5p
- mmu-miR-10b-5p
- mmu-miR-511-3p
- mmu-miR-1187
- mmu-miR-466f
- mmu-miR-466d-5p
- mmu-miR-297a-5p
- mmu-miR-297c-5p
- mmu-miR-5135
- mmu-miR-466i-5p
- mmu-miR-466l-5p
- mmu-miR-466p-5p
- mmu-miR-466k
- mmu-miR-665-3p
- mmu-miR-706
- mmu-miR-10a-5p
- mmu-miR-466f-5p
- mmu-miR-466a-5p
- mmu-miR-1198-5p
- mmu-miR-292a-5p
